Organism: Aspergillus nidulans FGSC A4
Source: Gene Ontology annotations
Aspect: biological process
Evidence codes: IBA biological aspect of ancestor; IEA electronic annotation

Genes annotated directly (3):
- ANIA_06069 (DNA ligase (ATP) CDC9): involved in, IBA; IEA
- ANIA_04883 (putative DNA ligase I): involved in, IBA
- ANIA_10755 (DNA-directed DNA polymerase alpha catalytic subunit POL1): involved in, IBA

Further genes annotated to more specific terms (4):
- ANIA_03653 (bifunctional ATP-dependent DNA helicase/ssDNA endodeoxyribonuclease DNA2)
- ANIA_05617 (ssDNA-dependent ATPase MGS1)
- ANIA_07325 (DNA-directed DNA polymerase delta POL3)
- ANIA_10635 (chromatin-binding protein CTF4)

GO term: lagging strand elongation
The process in which an existing DNA strand is extended in a net 3' to 5' direction by activities including the addition of nucleotides to the 3' end of the strand, complementary to an existing template, as part of DNA replication. Lagging strand DNA elongation proceeds by discontinuous synthesis of short stretches of DNA, known as Okazaki fragments, from RNA primers; these fragments are then joined by DNA ligase. Although each segment of nascent DNA is synthesized in the 5' to 3' direction, the overall direction of lagging strand synthesis is 3' to 5', mirroring the progress of the replication fork.
Identifier: GO:0006273
Parent terms: is a DNA strand elongation involved in DNA replication
Child terms with annotated genes: DNA replication, Okazaki fragment processing (4); mitotic DNA replication lagging strand elongation (1)
